microRNA set: response to gibberellin (GO:0009739)
Species: Arabidopsis thaliana
Database: miEAA, GO Annotations indirect mature

microRNAs (3):
ath-miR159a, ath-miR396a-5p, ath-miR396b-5p
